microRNA set: HEPH
Species: Homo sapiens
Database: miEAA, miRTarBase mature

microRNAs (5):
hsa-miR-3613-3p, hsa-miR-873-3p, hsa-miR-449b-3p, hsa-miR-548c-3p, hsa-miR-4786-3p
